GABRR2 (Homo sapiens): relations recorded in MSigDB transcription factor motif sets

GABRR2 has its expression controlled by ATF2; CEBPA; MEF2A; NFIL3; TP53.